Organism: Homo sapiens
Source: ChEA3 tissue library, innate immunity
Content: genes co-expressed with the factor in samples of this tissue

Co-expressed genes (300):
ANKRD12, CHML, DMTF1, ZFP14, NUDT3, PCMTD2, ZBTB18, RALGPS2, TMOD2, UBE3A, HLTF, TOP2B, TTBK2, CEP97, ZNF558, ANKRD26, MATR3, ATRX, ZNF292, FAM199X, KLF12, AKAP9, CEP290, CASD1, CBX1,
QKI, BOD1L1, CCDC112, ATP8A1, SMAD5, RSBN1, FER, PCNX4, LDLRAD4, NSD3, ARGLU1, ZNF770, TM9SF3, DDHD2, SEPTIN7, GAB1, SPIN1, FAM117B, TPR, VMA21, ZMYM2, DDX6, CCDC14, RALGPS1, ERBIN,
ALKBH8, SCRN3, ZNF606, HNRNPDL, PHF14, AFF3, TMEM65, ZNF704, TMTC4, ZNF12, TTC3, PSIP1, KLF7, HNRNPR, DENND5B, STAU2, MTX3, SMARCC2, ZNF334, CTPS2, SACS, ADAM22, ARHGAP35, NFYB, EML5,
RP11-382A20.3, KLHDC2, CREBZF, DACH1, KLHL9, SEPTIN2, DZIP3, ABI2, OGA, SLC12A2, MCC, FBXO11, SLC30A9, UBN2, SYT1, ZFP90, FNBP1L, ST8SIA1, KMT5B, ZNF532, PIP4K2B, HACE1, KIAA1549, HP1BP3, NUCKS1,
SRGAP3, MSL1, MAPK10, ARHGEF9, PJA2, FZD3, DHX40, CHD3, CASTOR3P, ZNF354C, YPEL1, MTURN, ADGRB3, ZNF608, DPP10, CLASP1, ADGRA3, CASK, BCL11B, TCAF1, SOX4, B3GALNT1, MACIR, CASC3, HMGN1,
KDM3A, MAP2, MAP9, BTBD3, NAPB, ITSN1, IFT38, NEGR1, KIF3A, TCF12, AUTS2, DCX, ZNF84, ARK2C, ANKRD50, SETBP1, MYT1L, SMC5, MYEF2, MAP6, PNMA2, ZNF148, NAP1L1, CBX5, TMTC2,
CLASP2, CSRNP3, NMNAT2, PTPN11, SEMA6A, RAB3C, GPM6B, MYH10, ELAVL2, EBF2, SCN3B, EGLN1, ZNF638, CHL1, PIK3R3, PLCB1, SPTBN1, ROBO2, GRIA3, CTNND2, OBSCN, TMEM178B, CACNA2D1, BCLAF3, ZNF74,
RP3-403A15.5, MORN4, MBOAT2, RUNX1T1, PRRC2B, PAK3, ELAPOR2, ANK2, MAGI3, KIAA1549L, GRIA1, NFIA, GNG2, SOX11, ZIC1, ASXL3, CAMK4, ZEB1, PPFIA2, USP47, KIF5C, ZMYND11, ALG10B, NBEA, TMEM8B,
NRXN1, PPP1R9A, SMC3, CUL4B, CDKN1B, ST6GAL2, ZC3H13, SLC25A36, SCD5, DDX17, MAP1B, PLCH1, RUFY3, POU3F4, PFN2, ATCAY, SCHIP1, CD24, STOX2, KIF26B, CACNG8, CXADR, AKAP11, RBFOX2, ST8SIA2,
ARHGAP21, SCN3A, GSPT2, TMEFF1, KIF21A, GRIA4, PNN, DLG2, LRATD1, KIAA0408, FRRS1L, HTATSF1, CNTN1, ZKSCAN1, NKAPD1, KIAA1958, USP22, FAT3, GPC2, CNTNAP3B, ZNF260, MAGI1, SCRN1, GPRASP1, GOLGA2P10,
NOVA1, KRAS, AKAP6, POU3F2, SLC35F1, DACT1, RFTN2, SLC16A14, LMX1B, FLRT3, IFT81, RFX4, CLVS2, SPAST, PTPRD, SCAMP1, LIX1L, CPLX2, KIF1B, DCLK2, LRRN3, HNRNPU, CCDC102B, APP, AP2B1,
PDS5B, FGF11, LRRC7, NEO1, NAP1L3, THSD7A, LRRTM2, ZC3H6, DIPK2A, NCBP2, TP53BP1, KIF5A, KIT, ADCYAP1R1, TUBB2B, AHSA2P, PGAP1, PNMA8A, BCL9, PCYT1B, ZNF711, LRRC37BP1, LRRC4C, PPP2R2B, PAFAH1B1

Transcription factor: ZNF33A (zinc finger protein 33A)
